Organism: Homo sapiens
Source: Enrichr library Epigenomics Roadmap HM ChIP-seq
Set type: genes marked by a histone modification in a cell type, from ChIP-seq
Resource: http://www.roadmapepigenomics.org/

Genes (81):
TSPO2, HUS1B, CLDN20, PHLPP2, MIR29B1, ZBED6, JMJD7-PLA2G4B, MIR27A, SPDYE4, GDPD3, ZC3H10, MIR374C, PLA2G4B, MIR331, GALNT4, TMSB4X, MIR761, TSSK4, LPIN2, OR2B11, BACH1, MAMDC4, COL10A1, MIR23A, DHX32,
MCTP2, GPR141, PRRC2B, TBX19, PIK3C2B, DPH3, THRSP, ZNF865, POC1B-GALNT4, MGAT5, MIR30C1, TAS2R60, ZMAT2, ANKMY1, ZNF609, MIR671, MAP3K2, MIR221, DCDC2B, MIR146A, CCDC17, ACACB, ARL4C, MIR22, SNORA64,
DENND4C, MIR195, LAT, DQX1, ZNF383, ITGB2, NAP1L5, TULP4, PTPN6, DEF6, FASTK, MIR24-2, SIRPD, MIR497, CITED2, AMT, MIR222, ITPRIP, HTRA4, GPR174, SLC24A1, MIR744, POU5F2, DPH3P1, AGAP1,
SLC13A3, NPEPL1, TP53TG5, MIR93, SNORD34, MIR106B

Gene list: H3K36me3 Peripheral Blood Mononuclear Primary Cells
